Lubs Syndrome
Rattus norvegicus, Rat Genome Database disease ontology annotations

Identifier: DOID:9003315
Synonyms: Pseudohermaphroditism, Incomplete Male, Type I; Rosewater syndrome; Type I familial incomplete male pseudohermaphroditism
Parent terms: is a syndrome; is a androgen insensitivity syndrome
Evidence codes: ISO sequence orthology

Genes annotated directly (1):
- Ar (androgen receptor): ISO from ClinVar PMID:17970778
